# MAATS1

Organism: Homo sapiens
Source: miEAA, miRTarBase mature

microRNAs (5):
- hsa-miR-627-3p
- hsa-miR-30d-3p
- hsa-miR-30a-3p
- hsa-miR-30e-3p
- hsa-miR-3157-5p
